Organism: Homo sapiens
Source: Harmonizome dataset Pathway Commons Protein-Protein Interactions
Set type: interacting protein
Association: protein-protein associations from low-throughput or high-throughput protein-protein interaction data
Measurement: association by data aggregation

Genes (1828):
AARS1, ABCF1, ABR, ACACA, ACACB, ACADM, ACAP2, ACAT1, ACLY, ACO2, ACOT11, ACOT13, ACOT8, ACOX1, ACSL3, ACTA2, ACTB, ACTBL2, ACTL6A, ACTN1, ACTN4, ACTR3, ADAM10, ADCY8, ADNP,
ADRM1, AFDN, AGFG1, AGGF1, AGK, AGL, AGO1, AGO2, AHCY, AHCYL1, AHDC1, AHNAK, AIDA, AIFM1, AIMP2, AKAP8L, AKR1C1, AKT1, AKT1S1, AKT2, AKT3, ALB, ALDH1B1, ALDH2, ALDH3A2,
ALDH9A1, ALDOA, ALDOC, ALG1, ALYREF, AMBRA1, AMER1, AMPD1, ANAPC10, ANK2, ANKLE2, ANKRD11, ANP32A, ANP32B, ANXA1, ANXA11, ANXA2, ANXA3, ANXA4, ANXA5, ANXA6, ANXA7, ANXA9, AP1G1, AP1M2,
AP2A1, AP2A2, AP2B1, AP2M1, AP2S1, AP3D1, APC, APOBEC3B, APOBEC3C, ARAP1, ARB2A, ARCN1, ARF1, ARF4, ARF6, ARG1, ARHGAP35, ARHGAP8, ARHGEF1, ARHGEF10L, ARL1, ARL2, ARL6IP1, ARL8A, ARPC3,
ARPC4, ARRB1, ARRB2, ASAH1, ASPH, ASPSCR1, ATAD3A, ATG3, ATG4B, ATG5, ATG7, ATM, ATP1A1, ATP1A2, ATP2A2, ATP2A3, ATP5F1A, ATP5F1B, ATP5F1C, ATP5MF, ATP5MG, ATP5MK, ATP5PO, ATP6V0C, ATP6V0D1,
ATP6V1A, ATP6V1B2, ATP6V1C1, ATP6V1C2, ATP6V1D, ATP6V1E1, ATP6V1G1, ATP6V1H, ATXN10, ATXN2L, AURKB, AXIN1, AXIN2, BAG2, BAG3, BAG4, BAG6, BANF1, BAZ1A, BAZ1B, BCAP29, BCAP31, BCAS2, BCCIP, BCKDHA,
BCL2, BCL7A, BEST1, BET1, BHLHE40, BIN1, BLOC1S5, BLOC1S6, BMP2K, BMPR1B, BOLA2, BRAF, BRAP, BRCA1, BRIX1, BROX, BSG, BUB1, BUB3, BYSL, BZW2, C18orf32, C1QBP, C8orf33, CAB39,
CACYBP, CAD, CADPS2, CALM1, CALML5, CALR, CAND1, CANX, CAP1, CAPZA1, CAPZB, CARM1, CASK, CAT, CAV1, CBR3, CBS, CBX1, CBX3, CBX5, CCDC50, CCDC85C, CCNB1, CCNB2, CCND1,
CCNG1, CCNG2, CCT2, CCT3, CCT4, CCT5, CCT6A, CCT6B, CCT7, CCT8, CDC37, CDC42, CDC42BPB, CDC42EP1, CDC5L, CDCA4, CDCA8, CDIPT, CDK1, CDK2, CDK4, CDK5, CDK6, CDKN2C, CELF2,
CENPV, CEP350, CEP43, CEPT1, CFL1, CFTR, CHAF1A, CHAF1B, CHAMP1, CHD3, CHD4, CHEK1, CHEK2, CHMP1A, CHMP1B, CHMP2A, CHMP5, CHP1, CHUK, CIP2A, CIRBP, CISD2, CIZ1, CKAP5, CKB,
CLIC1, CLIC2, CLIC5, CLN6, CLNS1A, CLPP, CLPX, CLTA, CLTB, CLTC, CLTCL1, CNBP, CNN2, CNN3, CNOT1, CNPY3, COA6, COG3, COG4, COMMD3, COMT, COPA, COPB1, COPB2, COPE,
COPG1, COPG2, COPZ1, CORO1B, CORO1C, COXFA4, CPNE1, CPNE3, CPSF1, CPSF6, CPSF7, CREB3L2, CRKL, CSNK1A1, CSNK1A1L, CSNK1E, CSNK2A1, CSNK2A2, CSNK2B, CSTB, CTDP1, CTNNAL1, CTNNB1, CTNND1, CTPS1,
CTSA, CTSD, CTTNBP2, CTTNBP2NL, CUL1, CUL3, CUL5, CXCR2, CYB5R3, CYP2C8, CYP4Z2P, DAB2, DAP3, DARS1, DAZAP1, DCAF7, DCD, DCTN2, DCTN3, DDB1, DDOST, DDTL, DDX1, DDX17, DDX18,
DDX21, DDX24, DDX27, DDX3X, DDX47, DDX5, DDX6, DEFA1, DGAT2L7P, DGKK, DGKQ, DHCR7, DHX15, DHX30, DHX57, DHX9, DIAPH1, DIDO1, DIMT1, DKC1, DLAT, DLD, DLG1, DMAP1, DNAAF4,
DNAJA1, DNAJA2, DNAJA3, DNAJA4, DNAJB1, DNAJB11, DNAJB2, DNAJB6, DNAJB8, DNAJC10, DNM2, DNMBP, DOCK1, DOCK5, DOCK6, DOK1, DPM1, DSC2, DSG1, DSN1, DSP, DST, DUSP3, DUT, DVL3,
DYNC1H1, DYNC1I2, DYNC1LI1, DYNC1LI2, DYNC2I1, DYNC2I2, DYNLL1, DYNLL2, DYNLRB1, DZIP1, ECH1, ECPAS, ECSIT, ECT2, EEF1A1, EEF1A1P5, EEF1A2, EEF1B2, EEF1G, EEF2, EFTUD2, EGF, EGFR, EHD1, EHD4,
EHMT1, EHMT2, EIF2B1, EIF2B2, EIF2B3, EIF2B4, EIF2B5, EIF2D, EIF2S3, EIF3B, EIF3F, EIF3H, EIF3I, EIF3K, EIF4A1, EIF4E, EIF4EBP1, EIF4H, EIF5, EIF5A, EIF5A2, EIF5B, EIF6, ELAVL1, ELMO3,
ELOC, EMD, EMG1, EML3, ENO1, ENO2, EPB41, EPB41L2, EPDR1, EPHA2, EPN1, EPPK1, EPRS1, EPS15, EPS8, EPS8L2, EPS8L3, ERBB2, ERGIC1, ERGIC3, ERLIN1, ERLIN2, ERP44, ERRFI1, ESPL1,
ESYT1, ESYT2, ETF1, EWSR1, EXOC1, EXOC2, EXOC3, EXOC4, EXOC5, EXOC6, EXOC7, EXOC8, EXOSC1, EXOSC10, EXOSC2, EXOSC4, EXOSC9, EZR, F7, FAF2, FAM91A1, FANCI, FAR1, FARSB, FASN,
FAU, FBL, FBXO30, FBXO38, FCAR, FDFT1, FECH, FEN1, FERMT3, FGD4, FGFR1OP2, FKBP8, FLCN, FLG2, FLNA, FLNB, FLOT1, FLOT2, FN1, FNBP1L, FNIP1, FOXK1, FOXK2, FOXM1, FOXO3,
FRAT1, FRAT2, FRMPD3, FSCN1, FTSJ3, FUS, G3BP1, G6PD, GAA, GABARAP, GABARAPL1, GABARAPL2, GABRB3, GAD1, GALE, GANAB, GAPDH, GAR1, GART, GATAD2A, GBF1, GCDH, GCN1, GDI2, GFAP,
GIGYF2, GLA, GLCCI1, GLRX3, GLUD1, GLYR1, GMPPA, GMPS, GNA11, GNAI1, GNAI2, GNAI3, GNAS, GNB1, GNB2, GNB3, GNB4, GNL3, GOLGA2, GOLIM4, GOLPH3, GOPC, GOSR1, GOSR2, GPC4,
GPC6, GPHN, GPRC5A, GRB2, GRIPAP1, GRPEL1, GRSF1, GRWD1, GSK3B, GSN, GSTK1, GSTO1, GSTP1, GTF2I, GTF3C1, GTF3C3, GTF3C5, GTF3C6, GTPBP4, GYG1, GYS1, H1-0, H1-10, H1-2, H1-4,
H1-5, H2AC1, H2AC4, H2AX, H2AZ2, H2BC11, H2BC12L, H2BC13, H2BC21, H4C6, HACD3, HADHA, HADHB, HAT1, HAX1, HBG1, HCFC1, HCFC2, HDAC1, HDAC2, HDAC4, HDAC5, HDAC7, HEATR1, HES6,
HGS, HIGD1A, HLA-B, HLA-C, HMGA1, HMGB1, HMGB2, HMMR, HNF4A, HNRNPA0, HNRNPA1, HNRNPA2B1, HNRNPA3, HNRNPAB, HNRNPC, HNRNPD, HNRNPDL, HNRNPF, HNRNPH1, HNRNPH2, HNRNPH3, HNRNPK, HNRNPL, HNRNPM, HNRNPR,
HNRNPU, HNRNPUL1, HOOK1, HP1BP3, HPRT1, HSD17B10, HSD17B12, HSD17B4, HSDL2, HSP90AA1, HSP90AA2P, HSP90AB1, HSP90B1, HSPA1B, HSPA1L, HSPA4, HSPA4L, HSPA5, HSPA6, HSPA7, HSPA8, HSPA9, HSPB1, HSPBP1, HSPD1,
HSPE1, HSPG2, HSPH1, HTT, HUNK, HUWE1, HYOU1, IARS1, ID1, IDI1, IER3, IER5, IFFO2, IFIH1, IGBP1, IGF2BP1, IGF2BP2, IGF2BP3, IGF2R, IGHG2, IGHM, IGKV1-5, IKBKB, IKBKG, ILF2,
ILF3, ILK, ILKAP, IMMT, IMPDH2, INCENP, INSR, INTS1, INTS6, IPCEF1, IPO4, IPO5, IPO7, IPO8, IQGAP1, IQGAP2, IQGAP3, IRAK1, IRS4, IST1, ISYNA1, ITGA4, ITGA5, ITGAV, ITGB1,
JAK1, JAK2, JUN, JUP, KANK1, KANK2, KARS1, KBTBD6, KCNH2, KDELR2, KDM1A, KEAP1, KHSRP, KIDINS220, KIF1A, KIF20B, KIF23, KIF2A, KIF4A, KIF5B, KIFC1, KISS1R, KLC1, KLC2, KLC4,
KLHL15, KMT5A, KNDC1, KNSTRN, KPNA2, KPNA3, KPNA4, KPNB1, KRT1, KRT10, KRT13, KRT14, KRT16, KRT17, KRT18, KRT2, KRT24, KRT3, KRT31, KRT32, KRT33B, KRT4, KRT5, KRT6A, KRT6B,
KRT6C, KRT71, KRT75, KRT76, KRT77, KRT78, KRT81, KRT82, KRT85, KRT9, KSR1, KYAT3, LAGE3, LAMP1, LARP1, LARS1, LASP1, LCK, LCP1, LDHA, LDHB, LETM1, LETM2, LGALS1, LGALS3BP,
LGALS7B, LGMN, LGR5, LIN7C, LLGL1, LMNA, LMO7, LRBA, LRCH4, LRFN4, LRIF1, LRP10, LRPPRC, LRRC59, LSM12, LSM2, LTF, LYAR, LYPLA2, LYPLAL1, LZTR1, MACF1, MAD2L1, MAGED1, MAGED2,
MAIP1, MAP2K1, MAP2K2, MAP2K3, MAP2K4, MAP3K1, MAP3K3, MAP3K7, MAP4, MAP7, MAP7D3, MAPK1, MAPK14, MAPK3, MAPK7, MAPK8, MAPK8IP3, MAPK9, MAPKAPK3, MAPRE1, MAPT, MARK2, MARS1, MASTL, MAT2A,
MATR3, MAU2, MAX, MBD3, MCCC1, MCCC2, MCM2, MCM3, MCM4, MCM5, MCM6, MDC1, MDH2, MDM2, MDN1, MGME1, MGST1, MICOS13, MID1, MIF, MIS12, MKI67, MKNK1, MLF2, MLXIPL,
MOB4, MORC3, MOSPD2, MOV10, MPDZ, MPO, MPP1, MPP2, MRPL12, MRPL13, MRPL43, MRPS23, MRPS26, MRPS27, MRPS28, MRPS34, MRPS6, MRTO4, MSH6, MSI2, MSN, MTA1, MTA2, MTHFD1, MTHFD2,
MTOR, MTPAP, MTREX, MVP, MYBBP1A, MYC, MYH10, MYH9, MYL12B, MYL4, MYL6, MYO7B, MYO9A, MYOF, NAA15, NACA, NAP1L1, NAPA, NAPG, NARF, NARS1, NAT10, NBR1, NCAPG, NCBP1,
NCK1, NCK2, NCOA7, NDUFA2, NDUFA5, NDUFA8, NDUFA9, NDUFS1, NDUFS3, NDUFV2, NECAP2, NEDD4, NEDD8, NEK9, NHP2, NIBAN2, NIF3L1, NIP7, NIPBL, NIPSNAP1, NIPSNAP2, NKD1, NKRF, NME1, NME2,
NOP2, NOP58, NOTCH1, NPM1, NRAS, NRBP1, NRDC, NRF1, NSF, NSL1, NSMAF, NSMCE3, NUBP2, NUCLEOLIN, NUDC, NUDT1, NUDT16L1, NUDT21, NUFIP2, NUP155, NUP188, NUP205, NUP210, NUP214, NUP50,
NUP88, NUP93, NXF1, NXN, OGT, OLA1, OSBP, OSBPL10, OSBPL8, OSGEP, PA2G4, PABPC1, PABPC4, PABPN1, PACS1, PAFAH1B2, PAFAH1B3, PAICS, PALS1, PARK7, PAXIP1, PC, PCBD1, PCBP1, PCBP2,
PCCA, PCCB, PCMT1, PCNA, PDAP1, PDCD10, PDCD4, PDCD5, PDCD6, PDCD6IP, PDHB, PDIA3, PDIA6, PDLIM5, PDPK1, PDS5A, PDS5B, PDXK, PELO, PELP1, PFDN1, PFKFB1, PFKL, PFKP, PFN1,
PFN2, PGAM2, PGAM5, PGK1, PGRMC1, PHB1, PHB2, PHF6, PHGDH, PI4KA, PICALM, PIGR, PIK3C2B, PIK3R1, PIM1, PIN1, PIP, PIR, PITPNA, PITPNB, PKDREJ, PKM, PKN2, PKP1, PKP2,
PLA2G4A, PLA2G4B, PLEC, PLEK2, PLEKHA2, PLEKHA5, PLEKHA7, PLEKHF2, PLEKHG3, PLEKHH1, PLIN3, PLOD1, PLOD3, PLRG1, PLS1, PLS3, PMF1, PMS2, POF1B, POFUT2, POGZ, POLA1, POLDIP2, POLR1A, POLR1C,
POLR2A, POLR2C, POLR2H, PPA1, PPFIA1, PPFIA2, PPFIA3, PPIA, PPID, PPIH, PPM1A, PPM1B, PPME1, PPP1CA, PPP1CB, PPP1CC, PPP1R1B, PPP1R7, PPP1R9B, PPP2CB, PPP2R1A, PPP2R1B, PPP2R2A, PPP2R2B, PPP2R2C,
PPP2R2D, PPP2R3A, PPP2R3B, PPP2R3C, PPP2R5A, PPP2R5B, PPP2R5C, PPP2R5D, PPP2R5E, PPP4C, PPP4R3A, PPP5C, PPP6C, PPP6R3, PRAF2, PRDX1, PRDX2, PRDX3, PRDX4, PRDX6, PRH2, PRKAA1, PRKAB1, PRKAG1, PRKAR2A,
PRKCB, PRKCD, PRKCI, PRKCZ, PRKDC, PRMT1, PRMT5, PROSER2, PRPF19, PRPF38B, PRPF39, PRPF4, PRPF40A, PRPF6, PRPF8, PRPH, PRPS2, PRR14, PRR14L, PRRC2C, PRSS1, PSD4, PSEN1, PSMA1, PSMA2,
PSMA3, PSMA4, PSMA5, PSMA6, PSMA7, PSMA8, PSMB1, PSMB10, PSMB2, PSMB3, PSMB4, PSMB5, PSMB6, PSMB7, PSMB8, PSMB9, PSMC1, PSMC2, PSMC3, PSMC4, PSMC5, PSMC6, PSMD1, PSMD10, PSMD11,
PSMD12, PSMD13, PSMD14, PSMD2, PSMD3, PSMD4, PSMD5, PSMD6, PSMD7, PSMD8, PSMD9, PSME1, PSME2, PSME3, PSME4, PSMF1, PSMG1, PSMG2, PTBP1, PTGES3, PTK2, PTK2B, PTN, PTP4A1, PTPA,
PTPN1, PTPN11, PTPN13, PUF60, PWP1, PXN, PYCR2, QARS, QKI, QPCT, R3HCC1, RAB10, RAB11A, RAB11B, RAB13, RAB14, RAB15, RAB17, RAB18, RAB19, RAB1A, RAB1B, RAB21, RAB23, RAB2A,
RAB33B, RAB35, RAB39A, RAB3GAP1, RAB3GAP2, RAB43, RAB5A, RAB5B, RAB5C, RAB6A, RAB7A, RAB8A, RAB9A, RABAC1, RABEP1, RABL3, RABL6, RAC1, RACGAP1, RACK1, RAE1, RAF1, RALA, RALB, RALY,
RAN, RANBP1, RANBP17, RANBP2, RANBP6, RANGAP1, RAP1A, RAP1B, RAP1GDS1, RAP2B, RAPGEF4, RARS1, RASL11A, RB1, RBBP4, RBBP6, RBBP7, RBL1, RBL2, RBM12, RBM14, RBM25, RBM28, RBM34, RBM39,
RBM7, RBMXL1, RBMXL2, RBX1, RCBTB1, RCC1, RCC2, RCN2, RCOR1, RCOR3, RDX, RECQL4, RELA, RFC3, RFC5, RHBDD2, RHEB, RHO, RHOA, RHOB, RHOT1, RHOT2, RIF1, RIMS1, RINT1,
RLF, RMND1, RNF41, RNH1, RNMT, RO60, RORC, RPA1, RPA2, RPA3, RPF2, RPL10, RPL10A, RPL10L, RPL11, RPL12, RPL13, RPL13A, RPL14, RPL15, RPL17, RPL18, RPL18A, RPL19, RPL21,
RPL22, RPL23, RPL23A, RPL24, RPL26, RPL26L1, RPL27, RPL27A, RPL28, RPL29, RPL3, RPL30, RPL31, RPL35, RPL36, RPL37A, RPL38, RPL4, RPL5, RPL6, RPL7, RPL7A, RPL7L1, RPL8, RPLP0,
RPLP1, RPLP2, RPN1, RPN2, RPS10, RPS11, RPS13, RPS14, RPS15, RPS15A, RPS16, RPS17, RPS18, RPS19, RPS2, RPS20, RPS23, RPS24, RPS25, RPS26, RPS27, RPS27L, RPS3, RPS4X, RPS5,
RPS6, RPS6KA5, RPS6KB1, RPS7, RPS8, RPS9, RPTN, RRAS, RRAS2, RRP1, RRS1, RSF1, RSL1D1, RSU1, RTCB, RTN3, RTRAF, RUVBL1, RUVBL2, RYR1, S100A11, S100A14, S100A16, S100A7, S100A8,
S100A9, SACK1D, SACM1L, SAMHD1, SAR1A, SCAI, SCAMP1, SCAMP2, SCAMP3, SCARB2, SCFD1, SCFD2, SCHIP1, SCO2, SCP2, SCRIB, SDF2L1, SDF4, SDHA, SDHB, SEC22B, SEC23A, SEC23B, SEC24A, SEC24B,
SEC24C, SEC31A, SEC61A1, SEC61B, SEL1L, SENP7, SEPTIN10, SEPTIN11, SEPTIN14, SEPTIN2, SEPTIN7, SEPTIN8, SEPTIN9, SERBP1, SERPINB13, SERPINB2, SERPINB3, SERPINB4, SERTAD4, SET, SF1, SF3A3, SF3B1, SF3B3, SFN,
SFPQ, SFT2D3, SGK1, SGK3, SGO1, SGO2, SGPL1, SHB, SHCBP1, SIGMAR1, SIK2, SIKE1, SIPA1, SKA1, SKA2, SKA3, SKP1, SLC16A1, SLC1A5, SLC25A1, SLC25A10, SLC25A11, SLC25A12, SLC25A13, SLC25A19,
SLC25A21, SLC25A22, SLC25A3, SLC25A33, SLC25A4, SLC25A5, SLC25A6, SLC2A1, SLC30A9, SLC39A7, SLC3A2, SLC7A5, SLIRP, SLK, SLMAP, SMAD2, SMAD4, SMAP2, SMARCA2, SMARCA4, SMARCB1, SMC1A, SMC2, SMC3, SMC4,
SMCHD1, SMURF1, SNAP23, SNAP29, SND1, SNF8, SNPH, SNRNP200, SNRNP70, SNRPA, SNRPA1, SNRPB, SNRPC, SNRPD1, SNRPD2, SNRPD3, SNRPE, SNRPF, SNRPG, SNU13, SNX1, SNX12, SNX13, SNX14, SNX2,
SNX27, SNX3, SNX4, SNX5, SOD1, SPAG5, SPECC1L, SPRY2, SPTAN1, SPTBN1, SPTBN4, SPTLC1, SQSTM1, SRC, SRI, SRM, SRP14, SRPRB, SRRM2, SRRT, SRSF1, SRSF10, SRSF3, SRSF5, SRSF7,
SRSF9, SSB, SSBP1, SSR1, SSR3, SSR4, SSRP1, ST13, STAG1, STAG2, STAM, STAMBPL1, STARD10, STARD5, STAT1, STAT2, STAT3, STAT5A, STAT5B, STBD1, STEAP3, STIP1, STK24, STK25, STOM,
STOML2, STON2, STRAP, STRIP1, STRIP2, STRN, STRN3, STRN4, STT3A, STUB1, STX12, STX16, STX17, STX18, STX3, STX4, STX5, STXBP2, STXBP3, SUB1, SUGP2, SUMO1, SUMO2, SUPT16H, SUPT5H,
SUV39H1, SUV39H2, SUZ12, SWAP70, SYK, SYNCRIP, SYNE2, SYNJ2BP, TAF1, TAF15, TAGLN2, TALDO1, TAOK1, TAP1, TAP2, TARS1, TARS2, TBC1D15, TBC1D2B, TBC1D4, TBCD, TCP1, TEC, TECR, TEFM,
TENM3, TERF1, TEX10, TF, TFAM, TFG, TFRC, TGM1, TGM2, THEM6, THOC2, THOC6, TIA1, TIAL1, TIMM13, TIMM21, TIMM23, TIMM50, TIMMDC1, TIPRL, TJP1, TJP2, TK1, TKT, TLK1,
TLK2, TLN1, TLN2, TLX1, TM9SF1, TMED10, TMEM160, TMEM33, TMPO, TNFAIP2, TNFAIP8, TNPO1, TNPO3, TNRC6B, TOM1, TOMM22, TOMM70, TOP1, TP53, TP53BP1, TP53BP2, TP63, TP73, TPI1, TPM3,
TPR, TPX2, TRA2A, TRADD, TRAF3IP3, TRAFD1, TRAP1, TRAPPC3, TRAPPC4, TRIM21, TRIM24, TRIM28, TRIP13, TRPS1, TRRAP, TSC2, TSR1, TSR2, TTC9C, TTLL12, TUBA1A, TUBA1B, TUBA1C, TUBA4A, TUBA8,
TUBB, TUBB1, TUBB2A, TUBB2B, TUBB3, TUBB4A, TUBB4B, TUBB6, TUFM, TWIST1, TXLNA, TXLNG, TXN, TYMS, U2AF1, U2AF2, U2SURP, UBA52, UBASH3B, UBC, UBE2L3, UBE2M, UBE2N, UBE2S, UBR4,
UCHL3, UHRF1, ULK3, UNC80, UNC93B1, URGCP, USE1, USH1C, USP15, USP39, USP7, USP8, USP9X, UTRN, VAC14, VAMP3, VAMP7, VAMP8, VAPA, VAPB, VASP, VAV2, VCAM1, VCL, VCP,
VDAC1, VDAC2, VDR, VIM, VIPAS39, VPS16, VPS18, VPS25, VPS26A, VPS28, VPS29, VPS33A, VPS33B, VPS35, VPS36, VPS37B, VPS4A, VPS4B, VPS51, VTA1, VTI1A, VTN, WASF2, WASHC2A, WASL,
WBP2, WDFY3, WDR11, WDR45B, WDR6, WDR77, WIZ, XPO1, XPO4, XPO5, XPO7, XPOT, XRCC5, XRCC6, XRN1, XRN2, YAE1, YBX1, YBX3, YES1, YTHDC2, YTHDF2, YWHAB, YWHAE, YWHAG,
YWHAH, YWHAQ, YWHAZ, ZBTB21, ZC3H4, ZC3HAV1, ZC3HAV1L, ZCCHC8, ZFP1, ZFP82, ZFPL1, ZFYVE1, ZMYM2, ZMYM3, ZMYM4, ZNF195, ZNF227, ZNF264, ZNF274, ZNF280D, ZNF302, ZNF318, ZNF324, ZNF324B, ZNF346,
ZNF45, ZNF460, ZNF462, ZNF483, ZNF510, ZNF518A, ZNF552, ZNF566, ZNF568, ZNF569, ZNF585A, ZNF585B, ZNF609, ZNF620, ZNF625, ZNF649, ZNF688, ZNF689, ZNF724, ZNF747, ZNF764, ZNF773, ZNF8, ZNF829, ZW10,
ZWILCH, ZWINT, ZYX

Set: PPP2CA
protein phosphatase 2, catalytic subunit, alpha isozyme. This gene encodes the phosphatase 2A catalytic subunit. Protein phosphatase 2A is one of the four major Ser/Thr phosphatases, and it is implicated in the negative control of cell growth and division. It consists of a common heteromeric core enzyme, which is composed of a catalytic subunit and a constant regulatory subunit, that associates with a variety of regulatory subunits. This gene encodes an alpha isoform of the catalytic subunit. [provided by RefSeq, Jul 2008] (NCBI Entrez Gene Database, 5515)
Link: http://www.ncbi.nlm.nih.gov/gene/5515
